Organism: Dictyostelium discoideum
Source: Gene Ontology annotations
Aspect: biological process
Evidence codes: IBA biological aspect of ancestor; IEA electronic annotation; ISS sequence or structural similarity

Genes annotated directly (2):
- leuS (leucine-tRNA ligase): acts upstream of or within, ISS | involved in, IEA; IBA
- mleuS (leucine-tRNA ligase): acts upstream of or within, ISS | involved in, IEA; IBA

GO term: leucyl-tRNA aminoacylation
The process of coupling leucine to leucyl-tRNA, catalyzed by leucyl-tRNA synthetase. The leucyl-tRNA synthetase is a class-I synthetase. The activated amino acid is transferred to the 2'-OH group of a leucine-accetping tRNA. The 2'-O-aminoacyl-tRNA will ultimately migrate to the 3' position via transesterification.
Identifier: GO:0006429
Parent terms: is a tRNA aminoacylation for protein translation
